Organism: Homo sapiens
Source: Harmonizome dataset PFOCR Pathway Figure Associations 2024
Set type: pathway
Association: protein-pathway associations extracted from figures in published literature
Measurement: association by literature curation

Genes (10):
BAD BAX BID CDK5 CTNNB1 MBP MEF2D SP3 SP4 TH

Set: PMC2726710__F2
Intracellular signaling consequences of calpain-mediated substrate cleavage (Pathway Figure Optical Character Recognition, )
Study: PMC2726710
Link: https://pfocr.wikipathways.org/figures/PMC2726710__F2.html
